Set: TG(14:1(9Z)/18:4(6Z,9Z,12Z,15Z)/20:2n6)
Species: Homo sapiens
Database: Harmonizome dataset HMDB Metabolites of Enzymes
Link: http://www.hmdb.ca/metabolites/HMDB48286
Set type: metabolite
Association: protein-metabolite associations by manual literature curation
Measurement: association by literature curation

Genes (34):
APOA1, APOA4, APOA5, APOB, APOC3, APOE, CD36, CEL, CES1, CETP, CPT1A, CPT1B, CPT2, DGAT1, DGAT2, LIPA, LIPC, LIPE, LIPF, LIPG, LPL, MGLL, MOGAT1, MOGAT2, MOGAT3,
MTTP, P4HB, PLB1, PNLIP, PNLIPRP1, PNLIPRP2, PNPLA3, PNPLA4, SLC27A1
